KIAA0513 (Homo sapiens): relations recorded in curated interaction databases

KIAA0513 interacts with APP (BioGRID) [PMID 21832049]; FOXK1 (IntAct/BioGRID) [PMID 25609649]; FOXK2 (IntAct/BioGRID) [PMID 25609649]; HAX1 (HPRD) [PMID 17010949]; INTS4 (HPRD) [PMID 17010949]; MAPT (IntAct) [PMID 35063084]; TOP3B (BioGRID) [PMID 35748872]; VIRMA (BioGRID) [PMID 29507755]; WWC1 (HPRD) [PMID 17010949].